Set: PMC7846764-41598 2021 81773 MOESM2 ESM.xlsx-b-Heart AA TEAD1
Species: Homo sapiens
Database: Enrichr library Rummagene transcription factors
Study: PMC7846764
Set type: gene sets mined from supplementary tables of open-access papers
Resource: https://rummagene.com/

Genes (106):
- ABRA (actin binding Rho activating protein)
- ACTC1 (actin alpha cardiac muscle 1)
- ALPK2 (alpha kinase 2)
- ANKRD1 (ankyrin repeat domain 1)
- AQP2 (aquaporin 2)
- ASB10 (ankyrin repeat and SOCS box containing 10)
- ASB15 (ankyrin repeat and SOCS box containing 15)
- ASB18 (ankyrin repeat and SOCS box containing 18)
- BMP10 (bone morphogenetic protein 10)
- CAPN13 (calpain 13)
- CFAP77 (cilia and flagella associated protein 77)
- CHGB (chromogranin B)
- CHRM2 (cholinergic receptor muscarinic 2)
- CHRNE (cholinergic receptor nicotinic epsilon subunit)
- CKM (creatine kinase, M-type)
- COL6A6 (collagen type VI alpha 6 chain)
- COX6A2 (cytochrome c oxidase subunit 6A2)
- CPLX3 (complexin 3)
- CSRP3 (cysteine and glycine rich protein 3)
- DCHS2 (dachsous cadherin-related 2)
- DHRS7C (dehydrogenase/reductase 7C)
- DSC1 (desmocollin 1)
- FAM216B (family with sequence similarity 216 member B)
- FAM81B (family with sequence similarity 81 member B)
- FBXO40 (F-box protein 40)
- FRMPD2 (FERM and PDZ domain containing 2)
- FRMPD2B (FERM and PDZ domain containing 2B (pseudogene))
- GATA4 (GATA binding protein 4)
- GHRH (growth hormone releasing hormone)
- GJD2 (gap junction protein delta 2)
- GRXCR2 (glutaredoxin and cysteine rich domain containing 2)
- GSG1L (GSG1 like)
- HAMP (hepcidin antimicrobial peptide)
- HCN1 (hyperpolarization activated cyclic nucleotide gated potassium channel 1)
- HCN4 (hyperpolarization activated cyclic nucleotide gated potassium channel 4)
- HHATL (hedgehog acyltransferase like)
- HJV (hemojuvelin BMP co-receptor)
- HNF4G (hepatocyte nuclear factor 4 gamma)
- HOXA13 (homeobox A13)
- INSM1 (INSM transcriptional repressor 1)
- IRX6 (iroquois homeobox 6)
- KCNJ3 (potassium inwardly rectifying channel subfamily J member 3)
- LMAN1L (lectin, mannose binding 1 like)
- LRRC10 (leucine rich repeat containing 10)
- MB (myoglobin)
- MEIOSIN (meiosis initiator)
- MYBPC3 (myosin binding protein C3)
- MYBPHL (myosin binding protein H like)
- MYH6 (myosin heavy chain 6)
- MYL4 (myosin light chain 4)
- MYL7 (myosin light chain 7)
- MYLK3 (myosin light chain kinase 3)
- MYOZ2 (myozenin 2)
- MYPN (myopalladin)
- NMRK2 (nicotinamide riboside kinase 2)
- NPPA (natriuretic peptide A)
- NPPB (natriuretic peptide B)
- NR0B2 (nuclear receptor subfamily 0 group B member 2)
- NRAP (nebulin related anchoring protein)
- NRTN (neurturin)
- NTMT2 (N-terminal Xaa-Pro-Lys N-methyltransferase 2)
- OIT3 (oncoprotein induced transcript 3)
- OR10P1 (olfactory receptor family 10 subfamily P member 1)
- OTOGL (otogelin like)
- PLA2G12B (phospholipase A2 group XIIB)
- PLA2G2A (phospholipase A2 group IIA)
- PLA2G5 (phospholipase A2 group V)
- POPDC2 (popeye domain cAMP effector 2)
- POU3F4 (POU class 3 homeobox 4)
- PPP1R3A (protein phosphatase 1 regulatory subunit 3A)
- PRR32 (proline rich 32)
- RD3L (RD3 like)
- REC114 (REC114 meiotic recombination protein)
- RXFP1 (relaxin family peptide receptor 1)
- SACK1B (scaffolding CK1 anchoring protein B)
- SBK2 (SH3 domain binding kinase family member 2)
- SBK3 (SH3 domain binding kinase family member 3)
- SFRP5 (secreted frizzled related protein 5)
- SHD (Src homology 2 domain containing transforming protein D)
- SLC5A12 (solute carrier family 5 member 12)
- SLN (sarcolipin)
- SMPX (small muscle protein X-linked)
- SPINK2 (serine peptidase inhibitor Kazal type 2)
- SYNPO2L (synaptopodin 2 like)
- TAFA4 (TAFA chemokine like family member 4)
- TBX20 (T-box transcription factor 20)
- TBX5 (T-box transcription factor 5)
- TCAP (titin-cap)
- TECRL (trans-2,3-enoyl-CoA reductase like)
- TMEM61 (transmembrane protein 61)
- TNNI3 (troponin I3, cardiac type)
- TNNT2 (troponin T2, cardiac type)
- TOX3 (TOX high mobility group box family member 3)
- TRDN (triadin)
- TRIM55 (tripartite motif containing 55)
- UGT2B10 (UDP glucuronosyltransferase family 2 member B10)
- UGT2B11 (UDP glucuronosyltransferase family 2 member B11)
- UGT2B15 (UDP glucuronosyltransferase family 2 member B15)
- UGT2B17 (UDP glucuronosyltransferase family 2 member B17)
- UGT2B28 (UDP glucuronosyltransferase family 2 member B28)
- UGT2B4 (UDP glucuronosyltransferase family 2 member B4)
- UGT2B7 (UDP glucuronosyltransferase family 2 member B7)
- UMODL1 (uromodulin like 1)
- VWDE (von Willebrand factor D and EGF domains)
- WT1 (WT1 transcription factor)
- ZIC4 (Zic family zinc finger 4)
